photoreceptor cell fate specification (GO:0043704)
Drosophila melanogaster, FlyEnrichr library GO Biological Process 2018

Set type: genes annotated to a Gene Ontology biological process

Genes (10):
- ato (atonal)
- dac (dachshund)
- ey (eyeless)
- hh (hedgehog)
- hpo (hippo)
- melt (melted)
- ro (rough)
- sav (salvador)
- sev (sevenless)
- wts (warts)
